Factor: PRMT1 (protein arginine methyltransferase 1)
Species: Homo sapiens
Database: ChIP-Atlas target genes
Method: ChIP-seq peaks within 1 kb of the transcription start site, averaged over public experiments; at most 1,000 genes are listed

Genes ranked by mean peak score (1000):
MTRNR2L2, MTRNR2L8, GBA1, RBM17, WDR74, LY6K, KRTAP4-9, DAPP1, EFTUD2, DNAAF19, POLDIP3, BCL2A1, TEX2, PAXBP1, HRH1, SACK1A, LOC100996750, KRTAP4-7, PPP6R1, SCNM1, LYSMD1, HIBCH, MAP3K9, CLTC, PDZK1,
RBBP5, GPR39, DHX8, PARP2, KCNMA1, NDUFS7, SLC25A45, PARK7, RPL27, COPS7A, FGF1, IQCF1, NCOA7, CCDC80, MCC, GNB2, SF3A3, TRMT2A, RANBP1, RBBP8NL, CSTF1, AURKA, MED23, ZNF76, PRKCSH,
ODAD3, DENR, PAFAH2, CSTA, VTA1, NMBR, COMT, RILPL1, RHOBTB2, MTF2, ZBTB4, POLR2A, MRPS23, KNL1, POLG, GSTA4, PTPRH, POR, PPP6R3, OR9A4, SMARCD2, KMT5C, EXOSC5, BCKDHA, TRPV3,
TMPRSS11F, TAF6, SRI, PLEKHG2, CNPY4, ZBTB38, ZNF774, PCBP2, BTRC, ANKRD22, TMEM40, ERCC1, FAM86B1, DRG2, RPS3A, KRTAP4-6, TIA1, LASP1, SLC7A11, SPRED2, ZC3H10, DNAJC16, TET3, HTRA2, GTF2H2C_2,
GTF2H2, UBE2F, TUFT1, HMGN4, RBL1, MGAT5B, MSANTD3, ILF2, SNRPE, LTA4H, TMEM265, MRPL45, TMEM95, SLC1A5, DDX18, FBRS, CXXC1, CDK12, BFSP1, USPL1, HMGB1, PRCC, XKR8, UTP3, SLC35E2B,
DCT, CD55, TRIP4, RMND1, PIH1D1, DCPH1, SH2D5, BNIP1, TRAPPC3, METTL26, KDM3B, OGA, ADK, GTF2H2C, S100A12, PEX3, CDIPT, ADAT2, METTL3, TSFM, CACTIN, SIRT4, SF3B2, INO80B, PTK6,
PPP1R18, ZBTB45, NUF2, STAT3, SSBP1, CALM1, KRT80, AP3M1, SDAD1, A2ML1, RP1L1, IQCH, AAGAB, SELENOH, TBC1D22A, MYORG, TRIM56, DPP9, AVPI1, GPX1, SLC44A1, SLC33A1, SERTAD3, PRMT5, SCRIB,
NOTCH2NLC, U2SURP, HSPA6, CTNNAL1, ALG10, GALK2, COPS2, TUT1, SCAND1, NCS1, IL1RN, FRG1, CHCHD5, DNAJB12, SLC35E2A, ZNF839, MFSD8, IL16, CDON, ABHD18, RRAS, SERPINB13, RNF43, NME1-NME2, NME1,
DAXX, PROCR, SRP68, H2BC4, H2AC6, PPP4R3A, H1-2, TSSC4, SLC24A1, INTS14, C12orf57, ANKRD40, ESCO1, ANKRD2, ATP5MC2, TOMM40, HSF2, AIG1, RAD52, CD2BP2, RGPD2, RGPD1, KMT2A, LPIN2, ULK4,
TRAF4, TIMM10, SCAF11, RINT1, SLC9B1, DHX33, TMEM222, RFFL, MRPL34, ADAP1, MRPL44, EPRS1, SNX17, EIF2B4, DOCK9, BIRC3, UGT1A6, PSMD9, HPD, IL7R, CSNK1E, SUGT1, COTL1, COQ8B, COMMD2,
CCNT1, CCDC174, SNAP29, PI4KA, HEXIM1, SYT8, PSMF1, MRPL38, PDAP1, BUD31, SLC27A4, ISG20, STX18, ZNF668, RPSA, BAG6, IPO4, SFN, POLR3E, ZNF687, MAZ, KCTD5, EIF5A2, CST6, PDXDC1,
CABLES2, WDFY2, MBNL2, STK40, PYROXD2, IL17RC, C20orf141, PRRG2, NOSIP, KANSL3, ETS1, RPA3, AGTRAP, ZNRD2, VPS29, RAD9B, VPS26C, FRA10AC1, CERS5, PIP4K2B, HSPA4L, CCDC107, SULT1E1, PDZD9, BTBD1,
ZNF764, PPP4R3B, MIDEAS, SYTL2, PLK3, IPPK, DHRS13, CNTN1, ASNSD1, ASDURF, GPR137, SYNE2, SLC50A1, NT5DC3, IRF9, RCAN1, MAPK1IP1L, LNPEP, ARL8B, CRADD, RPS27, BMF, CSTPP1, TGIF1, FAF1,
SHF, DDX41, PPP6C, NR1H2, KRT75, THOC6, PRNP, NSFL1C, HCFC1R1, E2F4, ZNF56P, MTMR9, ABHD16A, SPOP, SNX8, RPL24, CARS1, PTCD2, MRPS27, IGSF9, ANKRD1, ZNF384, REXO1, MRPS31, WDR43,
TIPARP, PDCD6, FBXW5, C8G, B3GALNT2, ATP6V0C, UCHL5, UBAC1, RO60, KIFC1, ACTBL2, SMARCC2, RPL38, NBEAL2, CLUH, CELSR3, KBTBD7, WIZ, ESRP1, POLR2C, H4C8, ADPRHL1, TMEM101, RPS19, MIA3,
ANKRD36C, C19orf25, LAMB3, CEACAM19, HEBP2, FBLN2, CELF1, SYTL1, PDCL3, GCLM, ZNF408, NUP107, ARHGAP1, SRSF4, TBL1X, NDE1, AHCYL1, MLEC, AP2A2, RPS29, MYCBP2, TARDBP, RBM25, PKNOX1, COMMD1,
CCT4, ZMPSTE24, RAB1A, PURB, ITGB1, TMCC1, S100A16, AQR, TEAD1, SF3B5, RRM2B, MRPL16, LIN54, GPN1, FUT1, CCDC121, UBALD2, PPIB, ETFBKMT, YTHDF2, ACOT7, SH3TC2, MKRN2, INTS12, GSTCD,
IPO13, JOSD2, SF3B6, ILF3, FAM228B, E2F6, CLPB, AKR1B10, ZNF281, TMED1, SNRPB, IL23A, C6orf89, TERF2, SEC13, PXMP2, POLE, ZNF326, DCP1A, SF3B1, PXN, MRPS7, GGA3, EMC4, CFAP418,
NREP, ATG14, RTN4, ATR, SMG1, IVNS1ABP, SPHK2, RPL18, RNF39, PEX16, CALHM5, ARL14EP, SLX1B, SLX1A, IFI16, BOLA2B, BOLA2, TRIB1, TBCE, AHCYL2, TSTD2, SLC9D1, STX16, NCBP1, METAP1,
MED16, MAPK7, KPNA4, DCUN1D2, B9D1, UBA52, TSC1, TNRC6B, KXD1, KDM1A, GFI1B, CLSTN1, YARS2, TADA3, SLC25A51, SIX5, RBM45, PKP3, CFLAR, ARPC4-TTLL3, ARPC4, SAMD4B, KDSR, BLCAP, RAB7A,
OTUB1, GABARAPL1, UGGT1, ERLN, MAD2L1BP, GTPBP2, ATG2A, ZNF474, WTAP, SOD2, GSDMA, ATG5, MRPL1, GABPB2, GOLGA3, FLOT1, AMT, SELENOF, HS2ST1, EXD2, CTDP1, ANKRD36, TXNRD1, SPINK6, EHF,
DMAP1, SUPV3L1, PDCD1LG2, MYADM, PDE8A, EIF4B, PRIM2, GTF2H4, MATCAP2, ZNF609, SKIC2, RSF1, NELFE, ASB6, AAMDC, TTI2, PRKAB1, TBL3, SRSF7, CCDC88A, TUFM, SH2B1, NR6A1, EIF2AK4, ECT2,
ABCC10, SRPK2, PRR19, PAK1IP1, PAFAH1B3, C6orf52, VSIR, UBB, C12orf71, RWDD1, RGPD8, RGPD6, RGPD5, PAIP2B, KLHDC10, EEF1D, PSORS1C1, TXNDC11, CUEDC1, SSBP2, NAPA, HNRNPH1, TVP23B, SNX12, FAM76B,
CEP57, ALDOA, TMEM198, TDRD7, CHPF, NCBP3, EIF1B, ACTR3, APOL2, XRCC5, MVB12A, LUC7L2, KRTAP2-3, HSPE1-MOB4, HSPE1, HSPD1, FMC1-LUC7L2, FMC1, INTS5, EMSY, C9orf72, SLC37A4, RBM28, NFX1, IL4,
FAM193A, EIF2B3, CIPC, SURF6, NSA2, GFM2, FUT8, CD68, AURKAIP1, ZNF3, INTS1, TSN, SDHAF3, NRAS, NECAP2, AXL, ATAD5, ARNT, TNPO1, SLC6A6, PHRF1, NDUFB7, ITGB2, GOSR2, ANKRD17,
GSPT1, CHFR, ACBD4, CDK11A, ZNF300, SET, PKM, ITFG2, EIF1, SUPT7L, SLC4A1AP, OMA1, DAB1, ZNF638, MRPL28, CRYBG1, RPL35A, MFAP1, DRC9, GLCE, ECH1, ARL14, ZNF184, SLC25A32, DCAF13,
DCAF10, TMEM87A, SPA17, SIAE, NPAS4, NPAS1, ITGB3BP, INTS10, GANC, EIF2D, EIF1AD, EFCAB7, CTCF, BANF1, VMAC, NLRX1, NLRP1, NDUFA11, KCTD11, CDC73, B3GAT3, ZER1, YARS1, WRNIP1, TCTN3,
S100PBP, POLR2J3, PFKFB3, EPS15, ADGRF4, NIP7, DAW1, COG8, CARM1, TYSND1, NFKB2, ZBTB40, SZRD1, RAB5B, GMFB, COL12A1, ZNF350, ALG10B, PBK, HADHB, HADHA, EMP1, DNAJB4, BACH1, ZNF256,
LMNA, CREB5, ANG, ABT1, TTC39C, TRNAU1AP, TRIM37, MOB3A, MDC1, IZUMO4, IFT46, FAM227B, DTWD1, NOL11, ZNF141, PSMD1, PRPSAP1, PLEKHG1, ING4, HNRNPD, H4C3, C19orf48P, ZNF446, WWOX, TMEM205,
TMEM170A, SH3GL1, PTPN14, PPIP5K2, PCNA, LDHA, KNTC1, GIN1, CHD1L, CCDC159, SEMA6A, SEMA3F, SCAMP4, MORF4L1, H2BC5, H1-4, CCAR2, AP1B1, AMMECR1L, ADAT3, USP15, UBFD1, SEC14L1, RPL22, PA2G4,
NBEAL1, FOSL1, EARS2, SHOC2, RPL21, RBPJ, BBIP1, DAGLB, AMD1, ZZEF1, ZNF335, USP30, SLC25A40, RRS1, RETSAT, MPC2, DNAJB2, DCAF6, DBF4, CYB5D2, ARID1A, ZSWIM8, SMAGP, MAP3K7CL, OSMR,
ATP13A1, SACM1L, PPARD, HRCT1, ZNF461, MAN2C1, LIMA1, DDX1, CCDC59, GTF3C3, CAV2, RAB11A, PRORP, PPP2R3C, DHPS, CCAR1, CAVIN2, ZNF227, ZNF112, PIGO, OARD1, NOLC1, CLCN3, ZFP62, TOR1A,
MLF2, MED18, YJU2B, SLC30A6, POU2F3, ANGEL1, SPATA12, PARS2, NFKBIE, HRAS, COMMD6, CEP120, AAAS, H2BC21, H2AC21, H2AC20, FUZ, ARPP19, RNASE4, BAZ2A, ANXA8, ZNF229, BLOC1S5, ABCB6, RNF121,
PSMD5, MFAP2, LRRC37A3, LOC100133315, EVPLL, DHX16, BACC1, ARRB2, RPS7, NCBP2AS2, NCBP2, BIRC6, ALS2, SUDS3, RNASE7, LOC114841035, INO80, FKBP2, DENND6A, BSDC1, SMIM14, ROBO4, OR1F1, NEBL, IFRD2,
CBR4, TIAL1, TARS1, RPL32, HEXIM2, TACO1, NDST1, ATG101, ZKSCAN2, VIRMA, TPGS1, TMEM242, PRR14, NAA80, HYAL3, ANKRD28, SS18, STING1, SPRING1, RNFT2, GNAI1, GAREM1, CFAP69, ZNF646, VPS25,
GTF2B, FMO4, IFT38, YLPM1, USP35, UBAP2L, RPL37, RER1, ORC4, MRPL53, MORN1, MBD5, KCTD21, HPS1, LTAP1, AARS2, TEFM, SLC30A5, KAT8, HERC5, CD274, ACSL3, TIGD2, SLC39A13, PPP1R15B,
PDIA4, PDE4DIP, MAJIN, DCLRE1B, AP4B1, THRAP3, STAT2, CGRRF1, SPNS1, SMAD3, NDUFAB1, MLLT1, ALKBH2, UFSP2, STAG1, IL4I1, DUSP23, COMMD9, CDK19, TIPRL, POC1A, OSBPL2, NDST2, EGFR, CDC42SE1,
ZFYVE1, TTC31, TMEM41A, TBCB, SREBF2, SMG8, PTCHD4, POLR2I, KAT6B, METTL13, ALOXE3, EXT2, ZSCAN23, TOB2, PRDX1, PPP5D1P, MDM4, MCM7, LSG1, LPIN3, CALM3, ATF6, AP4M1, UQCRC2, SNAPC5,
RPL29, RNASEH1, MMACHC, KRT6B, HMGA1, CCDC163, ZNF576, SPECC1, PSMD3, PES1, NUP133, KPNA7, IRGQ, INTS9, IFT52, HMBOX1, FBXO46, ATF3, RASAL2, PRMT3, MRPS11, MRPL46, HDAC9, PPP1R12C, PNO1,
MKRN2OS, KIF21A, XPOT, TMEM230, TAF10, SIRT6, NUP85, DOT1L, DDX59, DDX46, CTU1, CFAP251, BOLA2-SMG1P6, ANKRD24, TAF1C, SNX3, SCAF1, GBE1, FBXO31, ETNK1, ODAD1, BRF2, ZCCHC4, SNRPC, LAMA3
